GO term: apolipoprotein A-I receptor activity
Species: Danio rerio
Database: Gene Ontology annotations
Description: Combining with an apolipoprotein A-I receptor ligand and transmitting the signal from one side of the membrane to the other to initiate a change in cell activity.
Identifier: GO:0034188
Parent terms: is a transmembrane signaling receptor activity; is a apolipoprotein receptor activity
Aspect: molecular function
Evidence codes: IBA biological aspect of ancestor

Genes annotated directly (1):
- abca7 (ATP binding cassette subfamily A member 7): enables, IBA
